regulation of protein phosphorylation (GO:0001932)
Caenorhabditis elegans, WormEnrichr library GO Biological Process AutoRIF Predicted zscore

Set type: genes predicted for the term from their co-expression with genes already linked to it

Genes (200):
let-526, frm-8, dgk-3, DH11.5, ubc-21, sop-2, npr-10, lin-14, xpo-1, str-38, daf-37, F57C7.4, daf-5, hda-4, jmjd-2, Y41D4A.7, Y54G2A.26, odr-10, glb-24, cest-19, nep-11, toe-4, Y53F4B.12, pqn-65, lgc-56,
nssp-61, rrf-2, mtm-3, jip-1, scd-2, mpz-1, T28D6.5, zfp-1, unc-79, ZK1307.7, rbf-1, exp-2, mig-38, F54C9.7, clh-2, F10E7.9, Y39G10AR.11, unc-18, daf-2, mgl-2, twk-2, nrsn-1, wdfy-3, gcy-19, acr-5,
unc-16, ogt-1, pqe-1, prhg-1, T13A10.2, K11H12.9, F54G2.1, xbx-5, unc-10, dpy-21, asd-1, egl-21, pghm-1, unc-104, tyra-3, Y105C5A.15, nca-2, K10C3.4, unc-13, aexr-3, fkh-7, pde-2, M03C11.1, fmil-1, ptp-3,
kcnl-3, ZC443.4, sul-2, ptl-1, unc-31, nsy-1, ckr-2, rgs-6, bug-1, dmsr-8, gbb-1, pkn-1, R13H7.2, gcy-18, nrx-1, glc-3, R10F2.5, rga-6, mml-1, unc-51, sma-9, grk-1, amt-3, M02E1.1, glr-3,
trp-2, ser-3, gar-2, T28B11.1, irld-2, ndrr-2, F20D6.8, srw-71, nhr-157, sulp-1, nhr-4, daf-1, ida-1, dgk-5, mnk-1, egl-10, nhr-6, F11A6.3, ipla-2, unc-80, trk-1, aex-3, flp-1, nhr-274, acy-2,
Y106G6G.2, pde-3, ilcr-1, glb-25, dgk-1, egl-27, mec-4, eat-4, dop-5, gcy-7, F58D5.5, sta-1, ncx-4, unc-108, rimb-1, nhr-88, frpr-19, qui-1, unc-2, pde-1, pll-1, ZK721.3, B0344.1, arcp-1, cwp-5,
gar-1, egrh-1, fbxa-24, srsy-2, unc-7, gpcp-1, Y43F8C.3, F20A1.4, W05F2.7, sea-2, ddx-17, cls-3, coh-1, kvs-2, gcy-15, pdfr-1, cha-1, cab-1, C24A8.6, fbxa-152, T04C9.1, R04E5.8, kvs-3, plc-1, rpi-2,
lin-59, tsp-6, mfsd-6, unc-73, dpy-28, miz-1, C03H5.6, tbc-8, unc-26, dop-2, nhl-3, Y57G11C.18, dkf-2, mgl-3, dyn-1, egl-2, jnk-1, daf-3, nhr-250, cpna-4, sipa-1, olrn-1, kcnl-1, F54C8.6, unc-103
